Regulon: TCX2 binding targets (part 2 of 2)
Species: Arabidopsis thaliana
Database: Plant Cistrome DAP-seq (O'Malley et al. 2016)
Family: CPP
Product: TESMIN/TSO1-like CXC 2
GEO sample: GSM1925275
Assay: DAP-seq on PCR-amplified, unmethylated leaf genomic DNA
Peaks: 17727
Target rule: peak summit from 1,000 bp upstream to 200 bp downstream of the gene start

Genes with a peak near their start, continued:
AT4G14050, AT4G14104, AT4G14105, AT4G14145, AT4G14160, AT4G14190, AT4G14200, AT4G14310, AT4G14315, AT4G14358, AT4G14368, AT4G14370, AT4G14695, AT4G14780, AT4G15030, AT4G15040, AT4G15056, AT4G15060, AT4G15140, AT4G15270, AT4G15430, AT4G15460, AT4G15470, AT4G15620, AT4G15700,
AT4G15720, AT4G15750, AT4G15790, AT4G15810, AT4G15820, AT4G15830, AT4G15940, AT4G15955, AT4G15975, AT4G16000, AT4G16024, AT4G16045, AT4G16100, AT4G16141, AT4G16150, AT4G16165, AT4G16195, AT4G16200, AT4G16230, AT4G16430, AT4G16460, AT4G16530, AT4G16610, AT4G16630, AT4G16660,
AT4G16695, AT4G16750, AT4G16790, AT4G17070, AT4G17140, AT4G17150, AT4G17210, AT4G17240, AT4G17245, AT4G17260, AT4G17590, AT4G17690, AT4G17718, AT4G17790, AT4G18030, AT4G18150, AT4G18250, AT4G18320, AT4G18335, AT4G18380, AT4G18422, AT4G18425, AT4G18440, AT4G18501, AT4G18570,
AT4G18580, AT4G18590, AT4G18596, AT4G18650, AT4G18670, AT4G18720, AT4G18810, AT4G18815, AT4G18823, AT4G18840, AT4G19050, AT4G19110, AT4G19112, AT4G19130, AT4G19140, AT4G19190, AT4G19400, AT4G19500, AT4G19530, AT4G19610, AT4G19645, AT4G19670, AT4G19720, AT4G19750, AT4G19930,
AT4G19940, AT4G19950, AT4G20000, AT4G20190, AT4G20300, AT4G20320, AT4G20420, AT4G20480, AT4G20790, AT4G20830, AT4G20860, AT4G20930, AT4G20980, AT4G21170, AT4G21216, AT4G21300, AT4G21500, AT4G21620, AT4G21660, AT4G21700, AT4G21770, AT4G21780, AT4G21820, AT4G22000, AT4G22090,
AT4G22214, AT4G22250, AT4G22265, AT4G22280, AT4G22290, AT4G22320, AT4G22390, AT4G22400, AT4G22490, AT4G22740, AT4G22753, AT4G22758, AT4G22770, AT4G22785, AT4G22860, AT4G22900, AT4G22960, AT4G23000, AT4G23090, AT4G23110, AT4G23330, AT4G23460, AT4G23515, AT4G23520, AT4G23610,
AT4G23670, AT4G23720, AT4G23840, AT4G24060, AT4G24100, AT4G24200, AT4G24275, AT4G24480, AT4G24590, AT4G24610, AT4G24630, AT4G24820, AT4G24910, AT4G24920, AT4G24950, AT4G24973, AT4G25020, AT4G25070, AT4G25160, AT4G25386, AT4G25390, AT4G25690, AT4G25692, AT4G25740, AT4G25940,
AT4G26020, AT4G26180, AT4G26310, AT4G26460, AT4G26485, AT4G26490, AT4G26710, AT4G26920, AT4G27020, AT4G27240, AT4G27390, AT4G27450, AT4G27660, AT4G27840, AT4G27875, AT4G27880, AT4G27885, AT4G27890, AT4G28080, AT4G28397, AT4G28405, AT4G28450, AT4G28460, AT4G28480, AT4G28706,
AT4G29070, AT4G29310, AT4G29420, AT4G29440, AT4G29490, AT4G29520, AT4G29548, AT4G29550, AT4G29560, AT4G29570, AT4G29590, AT4G29600, AT4G29640, AT4G29735, AT4G29750, AT4G29780, AT4G29930, AT4G29980, AT4G30020, AT4G30060, AT4G30097, AT4G30100, AT4G30150, AT4G30180, AT4G30230,
AT4G30400, AT4G30410, AT4G30470, AT4G30680, AT4G30770, AT4G30910, AT4G30940, AT4G31196, AT4G31270, AT4G31290, AT4G31408, AT4G31410, AT4G31420, AT4G31450, AT4G31510, AT4G31520, AT4G31530, AT4G31680, AT4G31875, AT4G31895, AT4G31980, AT4G32000, AT4G32020, AT4G32090, AT4G32120,
AT4G32240, AT4G32285, AT4G32342, AT4G32350, AT4G32370, AT4G32375, AT4G32440, AT4G32460, AT4G32530, AT4G32560, AT4G32610, AT4G32700, AT4G32860, AT4G32950, AT4G33040, AT4G33100, AT4G33110, AT4G33370, AT4G33380, AT4G33400, AT4G33420, AT4G33620, AT4G33640, AT4G33690, AT4G33740,
AT4G33840, AT4G33920, AT4G33945, AT4G33985, AT4G34090, AT4G34140, AT4G34330, AT4G34420, AT4G34500, AT4G34588, AT4G34760, AT4G34780, AT4G34920, AT4G34950, AT4G34960, AT4G35150, AT4G35170, AT4G35200, AT4G35210, AT4G35370, AT4G35720, AT4G35985, AT4G35987, AT4G36000, AT4G36120,
AT4G36130, AT4G36420, AT4G36460, AT4G36500, AT4G36510, AT4G36550, AT4G36580, AT4G36610, AT4G36635, AT4G36750, AT4G36791, AT4G36820, AT4G36945, AT4G36960, AT4G36988, AT4G37110, AT4G37175, AT4G37190, AT4G37210, AT4G37250, AT4G37280, AT4G37290, AT4G37445, AT4G37510, AT4G37520,
AT4G37530, AT4G37850, AT4G37880, AT4G37900, AT4G37920, AT4G37950, AT4G38060, AT4G38070, AT4G38090, AT4G38092, AT4G38200, AT4G38380, AT4G38500, AT4G38520, AT4G38640, AT4G38650, AT4G38660, AT4G38700, AT4G39050, AT4G39270, AT4G39360, AT4G39380, AT4G39520, AT4G39600, AT4G39630,
AT4G39760, AT4G39790, AT4G39820, AT4G39830, AT4G39838, AT4G39860, AT4G40011, AT5G01225, AT5G01250, AT5G01365, AT5G01430, AT5G01460, AT5G01732, AT5G01750, AT5G01860, AT5G01870, AT5G01910, AT5G02090, AT5G02140, AT5G02280, AT5G02340, AT5G02370, AT5G02420, AT5G02450, AT5G02690,
AT5G02860, AT5G02940, AT5G02950, AT5G03100, AT5G03110, AT5G03120, AT5G03180, AT5G03330, AT5G03370, AT5G03390, AT5G03610, AT5G03640, AT5G03660, AT5G03700, AT5G03775, AT5G03810, AT5G03850, AT5G03920, AT5G04000, AT5G04010, AT5G04250, AT5G04267, AT5G04270, AT5G04347, AT5G04380,
AT5G04386, AT5G04460, AT5G04520, AT5G04550, AT5G04670, AT5G04970, AT5G05030, AT5G05050, AT5G05240, AT5G05300, AT5G05310, AT5G05350, AT5G05360, AT5G05365, AT5G05650, AT5G05820, AT5G05830, AT5G06030, AT5G06180, AT5G06210, AT5G06270, AT5G06450, AT5G06490, AT5G06700, AT5G06740,
AT5G06970, AT5G06980, AT5G07020, AT5G07030, AT5G07322, AT5G07330, AT5G07810, AT5G07820, AT5G07842, AT5G07850, AT5G07910, AT5G08250, AT5G08310, AT5G08320, AT5G08360, AT5G08390, AT5G08391, AT5G08580, AT5G09300, AT5G09345, AT5G09460, AT5G09461, AT5G09462, AT5G09463, AT5G09540,
AT5G09755, AT5G09760, AT5G09800, AT5G09850, AT5G09975, AT5G09995, AT5G10010, AT5G10160, AT5G10190, AT5G10210, AT5G10340, AT5G10370, AT5G10560, AT5G10695, AT5G10730, AT5G10946, AT5G10950, AT5G10980, AT5G11020, AT5G11090, AT5G11412, AT5G11416, AT5G11425, AT5G11430, AT5G11470,
AT5G11640, AT5G11660, AT5G11820, AT5G11930, AT5G11940, AT5G11960, AT5G12150, AT5G12220, AT5G12350, AT5G12420, AT5G12920, AT5G12930, AT5G12950, AT5G13130, AT5G13140, AT5G13360, AT5G13370, AT5G13770, AT5G13810, AT5G14120, AT5G14130, AT5G14140, AT5G14370, AT5G14500, AT5G14602,
AT5G14730, AT5G14790, AT5G14880, AT5G14970, AT5G14980, AT5G14990, AT5G15080, AT5G15190, AT5G15220, AT5G15254, AT5G15270, AT5G15420, AT5G15430, AT5G15610, AT5G15670, AT5G15740, AT5G15790, AT5G15940, AT5G16030, AT5G16070, AT5G16120, AT5G16140, AT5G16160, AT5G16170, AT5G16700,
AT5G16860, AT5G16870, AT5G16880, AT5G16990, AT5G17000, AT5G17010, AT5G17070, AT5G17073, AT5G17090, AT5G17160, AT5G17233, AT5G17262, AT5G17270, AT5G17340, AT5G17360, AT5G17410, AT5G17580, AT5G17590, AT5G17610, AT5G17630, AT5G17720, AT5G17795, AT5G18037, AT5G18040, AT5G18090,
AT5G18140, AT5G18180, AT5G18350, AT5G18420, AT5G18470, AT5G18475, AT5G18490, AT5G18510, AT5G18600, AT5G18610, AT5G18650, AT5G18661, AT5G18700, AT5G18710, AT5G18720, AT5G18750, AT5G18780, AT5G18900, AT5G18950, AT5G18990, AT5G19060, AT5G19090, AT5G19110, AT5G19120, AT5G19130,
AT5G19172, AT5G19175, AT5G19240, AT5G19300, AT5G19315, AT5G19370, AT5G19420, AT5G19430, AT5G19870, AT5G19875, AT5G19880, AT5G19950, AT5G20030, AT5G20045, AT5G20050, AT5G20120, AT5G20390, AT5G20400, AT5G20440, AT5G20450, AT5G20460, AT5G20600, AT5G20610, AT5G20740, AT5G20790,
AT5G20885, AT5G21030, AT5G21070, AT5G21090, AT5G21100, AT5G21110, AT5G21130, AT5G21378, AT5G21960, AT5G22040, AT5G22070, AT5G22170, AT5G22270, AT5G22315, AT5G22355, AT5G22520, AT5G22540, AT5G22600, AT5G22608, AT5G22780, AT5G22791, AT5G22794, AT5G22860, AT5G22870, AT5G22890,
AT5G22960, AT5G23035, AT5G23110, AT5G23212, AT5G23250, AT5G23370, AT5G23400, AT5G23540, AT5G23665, AT5G23750, AT5G23850, AT5G23920, AT5G24040, AT5G24060, AT5G24130, AT5G24190, AT5G24200, AT5G24206, AT5G24210, AT5G24230, AT5G24240, AT5G24320, AT5G24430, AT5G24510, AT5G24570,
AT5G24593, AT5G24600, AT5G24620, AT5G25000, AT5G25010, AT5G25020, AT5G25050, AT5G25270, AT5G25280, AT5G25290, AT5G25310, AT5G25330, AT5G25340, AT5G25420, AT5G25422, AT5G25425, AT5G25490, AT5G25510, AT5G25550, AT5G25790, AT5G25800, AT5G25820, AT5G25840, AT5G25940, AT5G25950,
AT5G25970, AT5G26110, AT5G26160, AT5G26250, AT5G26290, AT5G26620, AT5G26670, AT5G26673, AT5G26740, AT5G26760, AT5G26770, AT5G26790, AT5G26805, AT5G26810, AT5G26840, AT5G26848, AT5G26850, AT5G26890, AT5G26970, AT5G27140, AT5G27220, AT5G27238, AT5G27330, AT5G27340, AT5G27430,
AT5G27440, AT5G27490, AT5G27495, AT5G27510, AT5G27530, AT5G27750, AT5G27760, AT5G27770, AT5G27820, AT5G27880, AT5G28070, AT5G28150, AT5G28295, AT5G28491, AT5G28500, AT5G28615, AT5G28690, AT5G28720, AT5G28740, AT5G28823, AT5G28910, AT5G28919, AT5G28960, AT5G30490, AT5G30495,
AT5G32440, AT5G32470, AT5G33330, AT5G33390, AT5G33393, AT5G33806, AT5G33898, AT5G34780, AT5G34883, AT5G34905, AT5G34908, AT5G35090, AT5G35110, AT5G35170, AT5G35200, AT5G35370, AT5G35375, AT5G35405, AT5G35430, AT5G35510, AT5G35530, AT5G35570, AT5G35580, AT5G35605, AT5G35610,
AT5G35660, AT5G35732, AT5G35735, AT5G35830, AT5G35870, AT5G35890, AT5G35910, AT5G35930, AT5G35940, AT5G35970, AT5G35995, AT5G36000, AT5G36130, AT5G36240, AT5G36260, AT5G36300, AT5G36980, AT5G37000, AT5G37010, AT5G37030, AT5G37150, AT5G37160, AT5G37170, AT5G37210, AT5G37280,
AT5G37380, AT5G37440, AT5G37470, AT5G37474, AT5G37475, AT5G37520, AT5G37530, AT5G37560, AT5G37570, AT5G37590, AT5G37650, AT5G37740, AT5G37790, AT5G37860, AT5G37890, AT5G37940, AT5G37980, AT5G38030, AT5G38070, AT5G38090, AT5G38100, AT5G38130, AT5G38180, AT5G38210, AT5G38212,
AT5G38240, AT5G38340, AT5G38360, AT5G38460, AT5G38540, AT5G38590, AT5G38600, AT5G38610, AT5G38700, AT5G38830, AT5G38840, AT5G38910, AT5G38930, AT5G38940, AT5G39080, AT5G39090, AT5G39120, AT5G39365, AT5G39390, AT5G39460, AT5G39490, AT5G39493, AT5G39520, AT5G39530, AT5G39535,
AT5G39560, AT5G39570, AT5G39630, AT5G39670, AT5G39770, AT5G39895, AT5G39920, AT5G40030, AT5G40050, AT5G40060, AT5G40150, AT5G40155, AT5G40450, AT5G40540, AT5G40545, AT5G40600, AT5G40640, AT5G40645, AT5G40700, AT5G40710, AT5G40750, AT5G40790, AT5G40855, AT5G40860, AT5G40960,
AT5G40970, AT5G40981, AT5G41110, AT5G41120, AT5G41130, AT5G41300, AT5G41390, AT5G41400, AT5G41420, AT5G41630, AT5G41650, AT5G41720, AT5G41760, AT5G41800, AT5G41830, AT5G41890, AT5G41900, AT5G41920, AT5G41970, AT5G41980, AT5G42000, AT5G42146, AT5G42150, AT5G42223, AT5G42235,
AT5G42290, AT5G42310, AT5G42320, AT5G42325, AT5G42330, AT5G42370, AT5G42405, AT5G42420, AT5G42430, AT5G42450, AT5G42460, AT5G42530, AT5G42567, AT5G42591, AT5G42620, AT5G42660, AT5G42720, AT5G42740, AT5G42830, AT5G42850, AT5G42880, AT5G42905, AT5G42910, AT5G42955, AT5G42957,
AT5G42960, AT5G43000, AT5G43040, AT5G43150, AT5G43190, AT5G43200, AT5G43210, AT5G43401, AT5G43410, AT5G43420, AT5G43450, AT5G43455, AT5G43460, AT5G43490, AT5G43520, AT5G43670, AT5G43680, AT5G43695, AT5G43790, AT5G43920, AT5G43930, AT5G44065, AT5G44080, AT5G44170, AT5G44220,
AT5G44250, AT5G44260, AT5G44283, AT5G44286, AT5G44290, AT5G44345, AT5G44350, AT5G44400, AT5G44440, AT5G44450, AT5G44520, AT5G44530, AT5G44550, AT5G44572, AT5G44600, AT5G44705, AT5G44710, AT5G44720, AT5G44770, AT5G44820, AT5G44840, AT5G44850, AT5G44860, AT5G44973, AT5G45000,
AT5G45095, AT5G45240, AT5G45280, AT5G45440, AT5G45450, AT5G45470, AT5G45475, AT5G45500, AT5G45510, AT5G45540, AT5G45640, AT5G45740, AT5G45745, AT5G45790, AT5G45850, AT5G46020, AT5G46025, AT5G46060, AT5G46070, AT5G46090, AT5G46100, AT5G46200, AT5G46230, AT5G46320, AT5G46325,
AT5G46460, AT5G46490, AT5G46610, AT5G46650, AT5G46770, AT5G46820, AT5G46840, AT5G46850, AT5G46871, AT5G46874, AT5G46910, AT5G46950, AT5G46960, AT5G47050, AT5G47070, AT5G47160, AT5G47229, AT5G47250, AT5G47260, AT5G47290, AT5G47300, AT5G47510, AT5G47620, AT5G47700, AT5G47710,
AT5G47730, AT5G47900, AT5G47928, AT5G47980, AT5G48020, AT5G48050, AT5G48110, AT5G48240, AT5G48310, AT5G48430, AT5G48460, AT5G48510, AT5G48515, AT5G48560, AT5G48570, AT5G48590, AT5G48655, AT5G48700, AT5G48750, AT5G48790, AT5G49000, AT5G49120, AT5G49130, AT5G49140, AT5G49152,
AT5G49400, AT5G49448, AT5G49530, AT5G49580, AT5G49640, AT5G49690, AT5G49700, AT5G49780, AT5G49870, AT5G49900, AT5G50130, AT5G50370, AT5G50420, AT5G50423, AT5G50760, AT5G50840, AT5G50915, AT5G51105, AT5G51170, AT5G51190, AT5G51195, AT5G51260, AT5G51300, AT5G51400, AT5G51410,
AT5G51470, AT5G51560, AT5G51630, AT5G51740, AT5G51812, AT5G51845, AT5G51910, AT5G51970, AT5G52050, AT5G52070, AT5G52130, AT5G52140, AT5G52270, AT5G52280, AT5G52380, AT5G52390, AT5G52500, AT5G52540, AT5G52545, AT5G52720, AT5G52760, AT5G52850, AT5G53020, AT5G53050, AT5G53220,
AT5G53320, AT5G53330, AT5G53410, AT5G53420, AT5G53486, AT5G53610, AT5G53640, AT5G53650, AT5G53670, AT5G53790, AT5G53800, AT5G53900, AT5G53905, AT5G53910, AT5G54050, AT5G54100, AT5G54200, AT5G54220, AT5G54340, AT5G54365, AT5G54410, AT5G54420, AT5G54540, AT5G54569, AT5G54710,
AT5G54720, AT5G54850, AT5G54855, AT5G54980, AT5G55290, AT5G55400, AT5G55410, AT5G55440, AT5G55530, AT5G55560, AT5G55855, AT5G55856, AT5G55960, AT5G55970, AT5G56160, AT5G56240, AT5G56260, AT5G56365, AT5G56452, AT5G56460, AT5G56520, AT5G56530, AT5G57080, AT5G57100, AT5G57120,
AT5G57200, AT5G57270, AT5G57410, AT5G57500, AT5G57510, AT5G57567, AT5G57640, AT5G57770, AT5G57785, AT5G58020, AT5G58150, AT5G58160, AT5G58210, AT5G58370, AT5G58410, AT5G58720, AT5G58830, AT5G58900, AT5G58930, AT5G59000, AT5G59140, AT5G59190, AT5G59210, AT5G59260, AT5G59360,
AT5G59540, AT5G59770, AT5G59790, AT5G59845, AT5G59940, AT5G59950, AT5G59990, AT5G60142, AT5G60150, AT5G60160, AT5G60170, AT5G60240, AT5G60250, AT5G60320, AT5G60330, AT5G60380, AT5G60460, AT5G60530, AT5G60615, AT5G60680, AT5G60720, AT5G60730, AT5G60800, AT5G60805, AT5G60840,
AT5G60930, AT5G60940, AT5G60966, AT5G61090, AT5G61100, AT5G61140, AT5G61170, AT5G61180, AT5G61330, AT5G61350, AT5G61445, AT5G61510, AT5G61590, AT5G61605, AT5G61610, AT5G61660, AT5G61820, AT5G61830, AT5G61865, AT5G62110, AT5G62240, AT5G62340, AT5G62370, AT5G62400, AT5G62440,
AT5G62460, AT5G62510, AT5G62550, AT5G62570, AT5G62610, AT5G62620, AT5G62710, AT5G62730, AT5G62750, AT5G62800, AT5G62830, AT5G62900, AT5G63087, AT5G63135, AT5G63170, AT5G63190, AT5G63220, AT5G63250, AT5G63260, AT5G63620, AT5G63700, AT5G63740, AT5G63900, AT5G63940, AT5G64110,
AT5G64130, AT5G64190, AT5G64230, AT5G64250, AT5G64341, AT5G64342, AT5G64343, AT5G64430, AT5G64460, AT5G64590, AT5G64640, AT5G64850, AT5G64855, AT5G64980, AT5G65040, AT5G65100, AT5G65207, AT5G65220, AT5G65340, AT5G65360, AT5G65370, AT5G65440, AT5G65550, AT5G65575, AT5G65600,
AT5G65609, AT5G65685, AT5G65840, AT5G65850, AT5G66005, AT5G66010, AT5G66270, AT5G66370, AT5G66420, AT5G66440, AT5G66530, AT5G66535, AT5G66540, AT5G66560, AT5G66590, AT5G66658, AT5G66670, AT5G66780, AT5G66800, AT5G66840, AT5G66900, AT5G66930, AT5G66940, AT5G66950, AT5G67000,
AT5G67050, AT5G67245, AT5G67265, AT5G67340, AT5G67350, ATA27, ATARCA, ATAUX2-11, ATB' ALPHA, ATB' BETA, ATBRXL2, ATCHR12, ATCSA-1, ATCSLA15, ATCTH, ATG10, ATG13, ATG8B, ATG8D, ATGA2OX3, ATH13, ATH9, AtHB23, ATHM2, ATK1,
ATK2, ATK4, ATL1F, ATLP-1, ATM, ATM1, ATM2, ATML1, ATMPK13, ATN1, ATNTT2, ATP5, ATPI4K ALPHA, ATPMEPCRB, ATPMEPCRC, ATPXG2, ATS1, ATS2, ATSERAT3;1, ATSIK, ATSLY1, ATSPO11-1, AtSPO22, ATSTE24, ATSYTF,
ATTPS6, ATUBC2-1, ATX1, ATX2, ATXR2, AUD1, AUF1, AUG1, AUG2, AUG3, AUG4, AUG7, B120, B73, BAM1, BAM2, BAM4, BAP1, BARD1, BARS1, BAS1, BASL, BAT1, BBM, BBX15,
BBX21, BBX29, BBX8, BCA6, BCAT-1, BEE3, BEL10, BFN1, BGAL15, BGAL7, BGLU1, BGLU12, BGLU25, BGLU28, BGLU4, BGLU44, BGLU46, bHLH34, BHLH92, BIA1, BIO1, BIP2, BIP3, BLH1, BLH6,
BLI, BOA, BON3, BOP1, BPC3, BPEp, BPM6, BR6OX1, BR6OX2, BRC1, BRG1, BRG3, BRIZ1, BRK1, BRL2, BRM, BSK1, BSL1, BSL2, BST1, BSU1, BT1, BTS, BUB3.1, BUB3.2,
BUBR1, bZIP1, BZIP17, bZIP19, bZIP2, bZIP23, bZIP42, bZIP43, bZIP44, bZIP70, BZIP9, BZO2H1, BZO2H3, C/VIF1, C/VIF2, CAB3, CAF1a, CAM4, CAM9, CAMBP25, CAND1, Cand2, Cand7, CARB, CASP,
CASP1, CASP5, CAT6, CB5-B, CB5-C, CB5-E, CB5LP, CBL2, CBL3, CBP20, CBP60G, CCOAMT, CCR1, CCR3, CCT1, CDC45, CDEF1, CDF2, CDG1, CDKB1;1, CDKB2;1, CDKB2;2, CDKC;1, CDKD1;3, CDPK1,
CDR1, CDS1, CDS2, CDT1A, CEF, CEL3, CEL5, CEP1, CER4, CEST, CH1, CHIA, CHL, CHLI2, CHR23, CHUP1, CHX15, CHX24, CHX3, CID12, CID4, CID6, CID8, CIP8, CIPK12,
CIPK13, CIPK18, CIPK2, CIPK21, CIPK22, CIPK5, CIPK8, CIPK9, CKB2, ckl12, CKS, CKX7, CLASP, CLC2, CLE1, CLE11, CLE12, CLE13, CLE18, CLE20, CLE27, CLE43, CLE6, CLH2, CLL2,
CLO4, CLPB2, CLPC1, CLPP3, CLPP6, CLT3, CLV2, CML11, CML43, CNGC1, CNGC12, CNGC16, CNGC19, CNGC6, COBL10, COBL7, COBL8, COL5, COPT2, COR47, COS1, COX10, CP1, CP31B, CP5,
CPD, CPFTSY, cpHsc70-2, CPI1, CPK13, CPK18, CPK2, CPK21, CPK22, CPK23, CPK27, CPK31, CPK32, CPK5, CPK6, CPL1, CPL3, CPN60A, Cpn60beta2, Cpn60beta4, CPR5, CPSF100, CPSRP54, cPT1, cPT8,
CPUORF7, CRCK2, CRCK3, CRF11, CRF4, CRF7, CRF8, CRF9, CRK1, CRK10, CRK11, CRK18, CRK19, CRK21, CRK22, CRK24, CRK25, CRK36, CRK38, CRK39, CRK6, CRL, CRP4, CRR7, CRS1,
CRT1b, CRY3, CS26, CSLC12, CSLD2, CSLD4, CSLD5, CSLD6, CSLG3, CSN6B, CSTF77, CSY2, CTEXP, CTF2B, CUC2, CUE1, CVL1, CXE5, CXIP2, CYC1BAT, CYCA1;1, CYCA2;3, CYCA2;4, CYCB1;4, CYCB2;1,
CYCD2;1, CYCD3;2, CYCD4;1, CYCH;1, CYCP1;1, cycp3;1, CYCP4;1, CYCP4;2, CYP5, CYP702A1, CYP702A2, CYP702A3, CYP705A27, CYP705A4, CYP706A1, CYP706A5, CYP706A7, CYP707A1, CYP708A1, CYP708A2, CYP709B1, CYP710A2, CYP714A1, CYP715A1, CYP718,
CYP71A15, CYP71A22, CYP71A23, CYP71A25, CYP71B11, CYP71B12, CYP71B13, CYP71B16, CYP71B2, CYP71B20, CYP71B25, CYP71B35, CYP71B6, CYP72A14, CYP76C1, CYP76C6, CYP76G1, CYP77A9, CYP77B1, CYP78A5, CYP78A9, CYP79B3, CYP81D1, CYP81D11, CYP81D2,
CYP81D4, CYP81G1, CYP82C2, CYP82C3, CYP83A1, CYP86A1, CYP86A4, CYP86A8, CYP89A2, CYP89A5, CYP89A7, CYP90D1, CYP91A2, CYP94B3, CYP94C1, CYP94D2, CYP96A4, CYP96A5, CYP96A8, CYP97B3, CYS2, CYT1, CZF1, D6PK, DABB1,
DAD2, DAR2, DAR4, DAW1, DAYSLEEPER, DCL4, DCP1, DD18, DD46, DDB1A, ddf2, DEAR3, DEG1, DEG13, DEG14, DEK1, DER1, DER2.1, DET3, DFD, DFL1, DFO, DGK5, DGK7, DHNAT2,
DIN9, DIS1, DIS2, DIT2.1, DiT2.2, DJ1A, DL1, DL1D, DL1E, DMC1, DML2, DMR6, DMS11, DOF4.7, DOGT1, DOX1, DPBF2, DR4, DRB2, DRD1, DREB1A, DREB2A, DRM3, DRP3A, DRP4C,
DRP5A, DSEL, DTA2, DUO1, DUO3, DUR3, DWA1, DXR, E13L3, E2F3, EB1a, EBS, EC1.5, ECA2, ECA3, ECH2, ECIP1, ECT1, ECT10, ECT2, ECT3, ECT6, EDA1, EDA32, EDA35,
EDA5, EDA8, EDA9, EDS16, EER5, EHD2, EID1, EIF2, EIF2 ALPHA, EIF3A, EIF3B-2, EIF4B1, EIF4B2, EIF4E, EIF4G, EIN2, EIR1, ELF4-L2, ELF5A-1, ELF8, ELI3-2, ELM1, ELP6, EMB1075, emb1138,
emb1273, emb1345, EMB140, EMB1467, EMB1586, emb1967, EMB2083, emb2386, emb2394, EMB2656, EMB2729, EMB2745, EMB2754, EMB2761, EMB2763, EMB2765, EMB2768, EMB2795, EMB2816, EMB3010, EMB3011, EMB3012, EMB3105, EMB3111, EMB3114,
EMB3131, EMB3142, EME1B, EML2, ENGase85B, ENOC, ENODL1, ENODL12, ENODL4, ENODL6, EOL1, ER-ANT1, ERCC1, ERD10, ERD14, ERD2, ERD2B, ERD4, ERDL6, ERF1-1, ERF10, ERF11, ERF110, ERF3, ERF4,
ERF8, ERH3, ESB1, ESE1, ESE2, ESE3, ESL1, ESR1, ETFBETA, ETT, EXL2, EXLA1, EXO, EXO70A1, EXO70D1, EXO70D3, EXO70E1, EXO70E2, EXO70F1, EXO70H5, EXPA1, EXPA11, EXPA15, EXPA18, EXPA23,
EXPA4, EXPA7, EXPA9, EXPB1, EXT10, EXT6, F2KP, FAAH, FAB1A, FAB1B, FACT, FAD8, FADA, FAMT, FANCM, FAR1, FAR6, FAR8, FaTA, FBA6, FBD1, FBH1, FBH3, FBL17, FBR12,
FBS4, FBW2, FD, FdC1, FDM1, FDM3, FEI2, FEZ, FH8, FHA2, FHL, FHY3, FIM5, FIP1, FIP2, FIP37, FKBP13, FKGP, FLA16, FLA21, FLA7, FLN2, FLP, FLP1, FLS5,
FMA, FMO GS-OX2, FNR2, FOLB1, FRA1, FRA8, FRB1, FRD3, FRO4, FRS2, FRS6, FSD2, FTA, FTM1, FTSH1, FTSH6, FTSH8, FU, FUS12, FUS9, FUT11, FUT8, FUT9, FVE, FYPP1,
G18F, G2484-1, G3Pp1, G4, GA1, GA20OX1, GA20OX5, GA2OX6, GA3, GAD, GAD3, GAE2, GAE4, GAI, GALK, GALS1, GAMMA-ADAPTIN 1, GAMMA-TIP, GAMMA-VPE, GAMT2, GAPC1, GATA1, GATA15, GATA17, GATA27,
GATA29, GATA7, GATL7, GAUT13, GBF6, GC6, GCP1, GCP4, GDI2, GDPD2, GDPD5, GDU3, GDU4, GEA6, GEK1, GER1, GEX2, GGP1, GGT1, GH3.4, GH9B14, GH9B17, GH9B9, GH9C2, GH9C3,
GI, GID1B, GILT, GIP1, GL2, GLC, GLDP2, GLIP1, GLIP3, GLK2, GLOX1, GLP10, GLP4, GLP7, GLP9, GLR1.1, GLR1.3, GLR2.5, GLR3.4, GLU2, GLX2-4, GLX2-5, GLYI8, GLYR1, GMD1,
GolS1, GolS4, GONST1, GPAT9, GPCR, GPDHp, GPT, GPT2, GPX8, GR-RBP3, GRF1, GRF11, GRF13, GRF2, GRF3, GRF8, GRF9, GRIK1, GRP-3, GRP14, GRP18, GRP23, GRP2B, GRP7, GRP9,
GRXS17, GS2, GSA1, GSH1, GSL12, GSL8, GSNAP, GSR2, GSTF5, GSTF8, GSTF9, GSTL1, GSTL2, GSTU1, GSTU15, GSTU20, GSTU23, GSTU26, GSTU6, GT-1, GT72B1, GTA2, GTB1, GTE6, GTG1,
GTR1, GTR2, GulLO2, GulLO7, GUN5, GUS2, GUS3, GYRB3, H2AXA, HA1, HAC2, HAF01, HAI2, HAI3, HAK5, HAM1, HAP13, HAP8, Haspin, HB-2, HB-3, HB-7, HB21, HB5, HB53,
HB6, HCA2, HCAR, HCF101, HCF164, HCF244, HCS1, HDG3, HDG9, hemb2, HEMD, HEXO3, HIK, HINT 2, HINT4, HIRA, HIS1-3, HISN6B, HLL, HMA4, HMA5, HMG, HMG2, HMGS, HO4,
HOG1, HOL1, HON4, HON5, Hop1, Hop3, HOS10, HPT1, HRS1, HSBP, HSD2, HSF4, HSFA1D, HSFA2, HSFA6B, HSFA8, HSP81-3, Hsp81.4, HTA10, HTA11, HTA8, HTB2, HTB9, HVA22E, HWS,
HXK3, HY2, HYH, IAA16, IAA19, IAA31, IAA9, IAMT1, IBH1, ICE1, ICK1, ICK3, ICK6, ICL, ICME-LIKE2, ICR1, IDA, IDD2, IDL2, IDN2, IGMT2, IGMT4, IKU1, IKU2, ILL5,
ILL6, ILR3, IM, IMD1, IMPA-4, IMPA-7, IMPA-8, IND, ING1, INV-E, INVH, IP5PI, IPP1, IPT8, IPT9, IQD13, IQD16, iqd17, IQD24, IQD26, IQD27, IQD29, IQD6, IQD7, iqd8,
iqd9, IRE1A, IREG1, IREG2, IREG3, IRT1, IRT2, IRX1, IRX12, IWS1, IWS2, J11, JAL22, JAL31, JAX1, JAZ10, JAZ11, JAZ3, KAC1, KAC2, KAS III, KAT5, KCO6, KCR2, KCS11,
KCS13, KCS17, KCS18, KDR, KEA3, KEA4, KEA5, KINESIN-13A, KING1, KIS, KNAT4, KNAT7, KP1, KRP2, KT2, KT2/3, KT5, KU70, KUOX1, KUP6, LAC2, LACS3, LACS6, LACS8, LACS9,
LAF1, LAG1, LARP1a, LAX3, LAZ5, LBD10, LBD26, LBD27, LBD35, LBD39, LBD41, LBD42, LBD5, LCB2, LCBK1, LCD1, LCR1, LCR12, LCR17, LCR19, LCR21, LCR22, LCR23, LCR24, LCR26,
LCR29, LCR34, LCR37, LCR38, LCR39, LCR4, LCR40, LCR42, LCR43, LCR44, LCR45, LCR46, LCR47, LCR48, LCR51, LCR52, LCR53, LCR56, LCR59, LCR60, LCR63, LCR7, LCR73, LCR8, LCR81,
LCR82, LCR83, LDOX, LEC1, LEC2, LecRK-I.9, LECRKA4.2, LEJ2, LEW1, LFR, LHCA4, Lhca5, LHCB2.2, LHCB3, LHW, LIG1, LIL3:1, LINC3, LIS, LOB, LOG1, LOG6, LOG9, LOH2, LOS2,
LPA19, LPAT2, LPD1, LPLAT2, LPP2, LPP3, LpxD1, LRE, LRL3, LRR XI-23, LSD1, LSH3, LSM3B, LSM6B, LSM8, LSMT-L, LSP1, LSU1, LSU2, LTI65, LTP3, LTP6, LTPG1, LTPG2, LURE1.1,
LURE1.3, LURE1.5, LYM2, LysoPL2, M17, MAA3, MAC3B, MAC5C, MAF1, MAF3, MAF4, MAG2, MAK10, MAKR2, MAMI, MAML-4, MAN1, MAP65-1, MAP65-4, MAP65-9, MAP70-1, MAPKKK15, MAPKKK5, MBD13, MBD3,
MBF1B, MC6, MCCA, MCM9, MCT1, MDAR1, MDAR4, MDAR6, MDH, MDHAR, MEA, MED10A, MEE11, MEE16, MEE27, MEE31, MEE44, MEE47, MEE56, MEE62, MEE8, MEE9, MEF19, MEF22, MEKK1,
MEMB12, MES16, MES18, MES9, MGDC, MGH3, MGT4, MGT7, MIA40, MIF3, MIOX1, MIR157c, MIR160c, MIR162a, MIR165a, MIR167c, MIR169a, MIR169d, MIR169e, MIR169k, MIR169l, MIR169m, MIR169n, MIR171b, MIR172c,
MIR319b, MIR393a, MIR395c, MIR397a, MIR406, MIR407, MIR414, MIR418, MIR447b, MIR773a, MIR775, MIR830, MIR832, MIR833a, MIR841a, MIR857, MIR864, MIR866, MIR868, MIRO1, MIRO3, MIS12, MK, MKK10, MKK3,
MKK4, MKK9, MKS1, ML1, MLO12, MLO14, MLO2, MLO6, MMD1, MMH-1, MOB1-like, MOR1, MORF4, MOS1, MOS11, MOS2, MOS6, MOT1, MPB2C, MPC, MPK10, MPK14, MPK18, MPK5, MPPalpha,
MRB1, MRL7, MRLK, MRN1, MRU1, MSBP1, MSD1, MSL10, MSL9, MSRB9, MT3, mtACP2, mtACP3, MTK, mtLPD1, MTM1, MTN1, MTO1, MTPA1, MUB6, MUM2, MUR3, MYA1, MYB1, MYB10,
MYB105, MYB108, MYB112, MYB118, MYB12, MYB120, MYB121, MYB13, MYB15, MYB2, MYB20, MYB29, MYB39, MYB3R-3, MYB50, MYB51, MYB58, MYB59, MYB6, MYB65, MYB70, MYB73, MYB78, MYB80, MYB83,
MYB84, MYB94, MYB96, MYC2, MYC3, NAC010, NAC011, NAC019, NAC062, NAC064, NAC090, NAC095, NAC100, NAC13, NAD-ME1, NADP-ME3, NAK, NAKR2, NAKR3, NAMT1, NANA, NAP57, NAPRT1, NAS4, NCED4,
NCLPP7, NDA1, NDP1, NEDD1, NEET, NEK2, NEK3, NEK5, NEK6, Nek7, NET1A, NET1C, NET1D, NET3C, NET4A, NF-YA5, NF-YA7, NF-YB11, NF-YB12, NF-YB6, NF-YB8, NF-YC4, NF-YC5, NF-YC6, NF-YC7,
NF-YC8, NFS1, NFU2, NGA1, NGA4, NHD1, NHD2, NHL12, NHL2, NHX5, NIC3, NIG, NIMIN1, NIP1, NIP2, NIP4;2, NIR1, NIT1, NIT2, NIT3, NLM1, NMNAT, NMT1, NodGS, NOF1,
NOGC1, NP2, nPAP, NPC3, NPG1, NPGR2, NPQ6, NPSN11, NRAMP5, NRPE3B, NRPE7, NRT1.5, NRT1.6, NRT2.2, NRT2.5, NRT2.7, NSP2, NSP3, NSP4, NTMC2T5.1, NTMC2T5.2, NTMC2T6.2, NTRA, NTT1, NUB,
NUDT11, NUDT18, NUDT5, NUDT8, NUDX15, NUP155, NVL, OASA1, OBE2, OBP4, OFP13, OFP15, OFP17, OFP18, OFP3, OFP4, OFP7, OFP8, OGG1, OLEO2, OPS, OPT1, OPT8, ORG4, ORP1C,
ORP1D, ORP2A, ORTHL, OS9, OSB1, OSB3, OST1, OTLD1, OTP51, OTP85, OTS2, OVA9, OXS3, P1R3, P4H5, P58IPK, P5CS2, PA2, PAA1, PAA2, PAB1, PAB6, PAD3, PAF1, PAI2,
PAKRP1, PAL3, PAN, PAO2, PAP10, PAP12, PAP15, PAP18, PAP20, PAP21, PAP29, PAP3, PAR2, PARVUS, PAT1, PAT2, PBB1, PBC1, PBE1, PBP1, PBRP, PBS3, PC-MYB1, PCB2, PCFS4,
PCL1, PCN, PDAT, PDCB1, PDE135, PDE345, PDF1.2, PDF1A, PDF2, PDIL5-1, PDK, PDLP3, PDX2, PE11, PEI1, PEN1, PEN2, PERK11, PERK4, PERK6, PES1, PES2, PFA-DSP1, PFD5, PFI,
PFK6, PFN2, PG1, PG2, PGL4, PGLCT, PGM2, PGM3, PGN, PGR5-LIKE A, PGSIP1, PGSIP4, PGSIP7, PHB6, Phox1, Phox2, Phox4, PHR2, PHS1, PHT2;1, PHT4;3, PHV, PI-4KBETA1, PI-4KBETA2, PIA1,
PID2, PIF4, PIF7, PIL5, PIP1;4, PIP1C, PIP2A, PIP2E, PIP5K1, PIP5K2, PIP5K9, PIRL9, PIS1, PIT1, PK1B, PKP-ALPHA, PKR2, PLA-I{gamma}1, PLA2-BETA, PLA2A, PLC8, PLC9, PLDALPHA3, PLDEPSILON, PLDGAMMA1,
PLDP1, PLE, PLL4, PLP5, PLPB, PLT1, PMAT1, PME31, PMEAMT, PMR5, PMT1, PMT6, PNC2, PNG1, PnsB3, PnsL4, POB1, POK1, POK2, POLD4, POR C, PP2-A1, PP2-A4, PP2-B13, PP2-B14,
PP2-B4, PP2-B7, PP2A, PP2A-4, PP2AA3, PP2CA, PP2CG1, PPa4, PPDK, PPH, PPOX, PPR2, PR1, PRA1.F1, PRA1.F4, PRA1.G2, PRA1.H, PRA7, PRB1, PRD3, PREP2, PRF1, PRF4, PRMT1A, PRMT4A,
PRMT7, PRN, PROPEP3, PRP2, PRP3, PRP40A, PRP40C, PRR9, PRSL1, PRT1, PRXIIF, PS1, PS2, PSAE-1, PSAH-1, PSAL, PSAT1, PSBQ-2, PSBQA, PSD2, PSK4, PSK6, PSRP6, PSS1, PSY,
PTAC13, PTAC16, PTAC5, PTB1, PTEN1, PTI1-4, PTR1, PTR6, PUB25, PUB26, PUB39, PUB45, PUB54, PUB8, PUM1, PUM15, PUM3, PUM8, PUP12, PUP14, PUP4, PUR7, PUT2, PUX4, PWD,
PYD2, PYE, PYL11, QKY, QRT1, QUA1, QUA3, RAB1C, RABA1c, RABA1i, RABA2D, RABA4C, RABA4D, RABA5b, RACK1C_AT, RAD23D, RAD4, RAD51B, RAD9, RALF1, RALFL15, RALFL2, RALFL20, RALFL22, RALFL29,
RALFL30, RALFL34, RAN-1, RAN2, RAN3, RAN4, RANBP1, RanBPM, RANGAP1, RAP2.10, RAP2.4, RAP2.9, RAPTOR1, RARE1, RAS1, RAT5, RAV2, RBCS2B, RBK2, RBL1, RBL13, RBL4, RBL7, RBOH F, RBOHB,
RBP-DR1, RBP45B, RBP47B, RCAR1, RCAR3, RCF3, RCY1, RD2, RD21A, RD22, RECQ4A, RECQ4B, RECQI1, RECQL2, RECQSIM, REF6, RER1B, REV3, RFR1, RGE1, RGF4, RGL1, RGP1, RGP2, RGTB1,
RGXT1, RGXT2, RGXT3, RH36, RH39, RHA1A, RHA1B, RHA3B, RHD2, RHD6, RHL41, RHS17, RHS6, RID2, RIE1, RIK, RING, RING1A, RKD3, RLK1, RLK902, RLP1, RLP16, RLP22, RLP25,
RLP28, RLP41, RLP42, RLP45, RLP46, RLP48, RLP53, RLP9, RMF, RNS2, RNS3, ROC1, ROC3, ROC4, ROD1, ROP10, ROP2, ROP9, ROPGEF13, ROPGEF2, ROPGEF3, ROPGEF5, ROPGEF7, ROT3, ROT4,
RP1, RPA1A, RPA70D, RPAC43, RPL12-B, RPL15, RPN1A, RPN1B, RPP27, RPS13A, RPSAb, RPT2a, RPT3, RR17, RR19, RR2, RR22, RR3, RR5, RRC1, RSH1, RSH3, RSH4, RSW10, RSY3,
RSZ21, RSZ22a, RTE1, RTFL14, RTFL16, RTFL20, RTFL7, RTL1, RTNLB13, RTNLB3, RUB1, RUB3, RUG3, RUL1, RUP2, RVE1, RWA1, RWA3, SAC3C, SAC51, SAC8, SAE1A, SAG21, SAL2, SAP,
SAP10, SAP130a, SAP18, SAP5, SAP7, SAPX, SAR1, SAR1B, SAR2, SAUR21, SAUR75, SBP1, SBP2, SBPASE, SBT1.3, SBT5.4, SC3, SCAMP3, SCAMP4, SCD1, SCL30A, SCO1, SCO2, SCO3, SCPL15,
scpl20, scpl31, scpl35, scpl39, scpl40, SCPL43, SCPL9, SCRL14, SCRL21, SCRL22, SCRL4, SCRL5, SCRL6, SDG21, SDG25, SDG37, SDH2-1, SDH2-2, SDH4, SDN1, SDS, SEC3A, SEC3B, SEC6, SEH,
SELT, SEN1, SEP2, SERAT2;1, SERAT2;2, SERPIN1, SESA2, SETH3, SFP1, SFR2, SFR6, SGF29a, SGF29b, SGP2, SHA1, SHH1, SHM6, SHOC1, SHP2, SHV2, SIB1, SINAT2, SIP1;2, SIP1A, SIRB,
SK1, SK13, SK20, SK32, SK4, SK6, SK8, SKD1, SKIP2, SKP1, SKP2A, sks4, sks5, SKS6, sks7, SLAH4, SLT1, SMC2, SMC3, SMC5, SMO1-2, SMO2-1, SMP2, SMU1, SNF4,
SNL4, SNOR30, SNRK2.7, SNRK2.9, SON1, SOS1, SOS2, SOS3, SP1L4, SP1L5, SPA4, SPC98, SPDS3, SPH1, SPH8, SPHK2, SPL11, SPL2, SPL4, SPL5, SPL9, SPO11-2, SPP1, SPPA, SPPL1,
SPPL2, SPR1, SPS1, SPT42, SQN, SR1, SR45, SRFR1, SRO1, SRO3, SRO4, SRO5, SRS8, SSN2, SSP4, SSP4b, ST2B, STE1, STN7, STN8, STOP1, STP4, STY2, STY8, SUB1,
SUC2, SUC5, SUC8, SUMO2, SUMO3, SUN2, SUR1, SUS1, SUS4, SUS5, SUV2, SUVH2, SUVH7, SUVH9, SUVR5, SVR1, SWEET1, SWEET11, SWEET2, SWEET3, SWEET4, SWEET7, SWEETIE, SWI2, SWI3C,
SYN2, SYN3, SYN4, SYP111, SYP121, SYP123, SYP31, SYP32, SYP41, SYP71, TAA1, TAF5, TAP38, TAR2, TAS1B, TAS3, TAT7, TBL1, TBL12, TBL16, TBL2, TBL26, TBL32, TBL34, TBL38,
TBL4, TBL41, TBP1, TCP16, TCP5, TED6, TERT, TET14, TET17, TET3, TET5, TH1, THI2.2, THIC, THO1, THY-1, TI1, TIC, Tic20-IV, TIFY8, TIM23-2, TIP, TIP2;2, TIR1, TK1a,
TLP10, TLP11, TLP18.3, TMK1, TMN6, TMO6, TOC159, TOC33, TOC64-V, TOE2, TOP1BETA, TOPII, TOPP3, TOR, TOR1, TPC1, TPD1, TPK1, TPPD, TPPH, TPPJ, TPR10, TPR3, TPR6, TPR7,
TPR9, TPS10, TPS12, TPS2, TPS21, TPS3, TPS4, TPS5, TPX1, TPX2, TRB1, TRFL4, TRI, TRM10, TRM11, TRM19, TRM23, TRM24, TRM30, TRM33, TRM7, TRN2, TRX2, TRZ4, TS1,
TSA1, TSB1, TSB2, TSBtype2, TSC10B, TSF, TT16, TTA1, TTN5, TTN7, TUA1, TUA2, TUA4, TUB1, TUB2, TUB3, TUB4, TUB7, TUBG1, Tudor2, TWN2, TXND9, ty2, U3B, U4.2,
UBA 2, UBA1A, UBC11, UBC13, UBC25, UBC28, UBC3, UBC4, UBL5, UBP10, UBP18, UBP1A, UBP1B, UBP23, UBP3, UBP4, UBQ14, UCC3, UCP5, UEV1D-4, UGP3, UGT71B5, UGT71B6, UGT71D1, UGT72E3,
UGT73B1, UGT73C1, UGT75B2, UGT76B1, UGT78D2, UGT84A1, UGT84B1, UGT85A3, ULP1A, ULP1D, ULT2, UMAMIT13, UMAMIT2, UMAMIT27, UMAMIT28, UMAMIT29, UMAMIT31, UMAMIT32, UMAMIT41, UMAMIT46, UND, UNE12, UNE15, UNE18, UPI,
UPS5, URE, UTR3, UTR6, UVH1, UVH3, UVI4, UVR8, VAMP713, VAMP721, VAMP724, VAMP726, VCL1, VDAC3, VEL1, VEL2, VFB3, VGDH1, VGDH2, VHA-A1, VHA-A2, VIM1, VIM3, VIM4, VIM5,
VIN3, VIP1, VP2, VPS11, VPS2.1, VPS2.2, VPS24.2, VPS26A, VPS28-2, VPS34, VPS35C, VPS41, VPS46.2, WAT1, WAVE2, WCRKC1, WCRKC2, WDL1, WEE1, WES1, WIH1, WIP3, WIT2, WLIM1, WOL,
WOX11, WOX8, WPP1, WPP2, WPP3, WR3, WRI1, WRKY10, WRKY11, WRKY2, WRKY28, WRKY29, WRKY3, WRKY31, WRKY32, WRKY39, WRKY41, WRKY45, WRKY46, WRKY47, WRKY55, WRKY60, WRKY61, WRKY70, WRKY74,
WRKY8, WRKY9, WRNEXO, XBAT31, XBAT35, XF1, XGD1, XI-I, XIP1, XLG3, XRCC2, XRI1, XRN2, XSP1, XT1, XT2, XTH10, XTH11, XTH16, XTH17, XTH24, XTH28, XTH29, XTH30, XTH33,
XTH4, XW6, XYP2, YAO, YSL4, YSL7, YUC10, YUC2, YUC5, ZAP1, ZAT, ZCF125, ZDS, ZF14, ZFN1, ZFN3, ZFP4, ZFP7, ZFP8, ZIGA4, ZIP2, ZIP5, ZPR2
